ATP8A2 (Homo sapiens): relations recorded in MSigDB transcription factor motif sets

ATP8A2 has its expression controlled by KAT2B; STAT5A; STAT5B.